Organism: Drosophila melanogaster
Source: FlyBase phenotype annotations (phenotypic class, or the anatomical structure affected)

Genes whose perturbation gives this phenotype (2):
- Ubx (Ultrabithorax): Ubx<6.28> (decreased number, first instar larval stage) PMID:23633511
- Abd-B (Abdominal B): Abd-B<M1> (adult stage, increased number) PMID:23633511; Abd-B<M1> (ectopic, first instar larval stage) PMID:23633511

Phenotype: larval abdominal ganglion Leucokinin neuron
Larval neuron that expresses Leucokinin (FBgn0028418) whose cell body is located ventrolaterally in each neuromere of the abdominal ganglion. Each neuron produces a pair of axons, one of which projects dorsally and emerges from the ventral ganglia through an anterior segmental nerve of each hemineuromere. The other branch divides centrally into two branches: one send its neurites to the anterior ABLK and the other ventrally to the posterior ABLK. From each segmental nerve one axon emerges that synapses to the adjacent segment border muscle, close to the spiracle (Haro et al., 2010; Landgraf et al., 2003). These synapses lack the typical morphology of motor-neuron synapses (Landgraf et al., 2003) and are not glutamatergic (Haro et al., 2010). There is one pair of neurons in each of seven abdominal neuromeres (de Haro et al., 2010).
Identifier: FBbt:00110053
Synonyms: larval ABLK neuron; larval Leucokinin ABLK neuron of the abdominal ganglion
Parent terms: is a abdominal neuron; is a larval Leucokinin neuron of the central nervous system
